Disease: idiopathic generalized epilepsy 20
Species: Xenopus laevis
Database: Alliance of Genome Resources disease annotations
Description: A generalized epilepsy characterized by partial epilepsy, with onset usually early in the first decade of life, that evolves to include complex partial seizures and secondary generalized tonic-clonic seizures associated with focal, and sometimes diffuse, EEG abnormalities that has material basis in compound heterozygous mutation in the ZFHX3 gene on chromosome 16q22.
Identifier: DOID:0070783
Synonyms: EIG20
Parent terms: is a autosomal recessive disease; is a Idiopathic Generalized Epilepsy
Evidence codes: IEA electronic annotation

Associated genes (2):
- zfhx3.L (zinc finger homeobox 3 L homeolog): implicated via orthology, IEA based on ZFHX3 (Hsa)
- zfhx3.S (zinc finger homeobox 3 S homeolog): implicated via orthology, IEA based on ZFHX3 (Hsa)
